Organism: Homo sapiens
Source: miEAA, NPInter mature

microRNAs (1):
- hsa-miR-615-3p

microRNA set: FREM2
